Organism: Homo sapiens
Source: SMPDB, Enrichment Map gene sets

Genes (21):
- IDH3B (isocitrate dehydrogenase (NAD(+)) 3 non-catalytic subunit beta)
- IDH3G (isocitrate dehydrogenase (NAD(+)) 3 non-catalytic subunit gamma)
- PC (pyruvate carboxylase)
- DLD (dihydrolipoamide dehydrogenase)
- MDH1 (malate dehydrogenase 1)
- CS (citrate synthase)
- IDH3A (isocitrate dehydrogenase (NAD(+)) 3 catalytic subunit alpha)
- DLST (dihydrolipoamide S-succinyltransferase)
- MPC1 (mitochondrial pyruvate carrier 1)
- SUCLG1 (succinate-CoA ligase GDP/ADP-forming subunit alpha)
- SDHA (succinate dehydrogenase complex flavoprotein subunit A)
- FH (fumarate hydratase)
- SDHC (succinate dehydrogenase complex subunit C)
- DHTKD1 (dehydrogenase E1 and transketolase domain containing 1)
- SDHD (succinate dehydrogenase complex subunit D)
- PDHA1 (pyruvate dehydrogenase E1 subunit alpha 1)
- SUCLG2 (succinate-CoA ligase GDP-forming subunit beta)
- PDHB (pyruvate dehydrogenase E1 subunit beta)
- ACO2 (aconitase 2)
- DLAT (dihydrolipoamide S-acetyltransferase)
- SDHB (succinate dehydrogenase complex iron sulfur subunit B)

Pathway: Pyruvate Dehydrogenase Deficiency (E2)
Identifier: SMP0000551
